GeneRIF Biological Term Annotations
Organism: Homo sapiens
Source: Harmonizome
Statements describing functions of genes distilled from biomedical publications

## deathanoikis
Genes: CCR7, CXCR4

## proteinh
Genes: CENPH, TRIM36

## ofpaediatric
Genes: PDGFA, PDGFB

## weightoverweight
Genes: ADIPOQ, LEP

## weightbearing
Genes: OXT, SOST

## transportin1
Genes: CCR2, FOXO4, TNPO1

## tumorsests
Genes: JAZF1, SUZ12

## secretionfolding
Genes: GP1BB, GP9

## tumorrestricted
Genes: AKAP3, KLK3

## geneselective
Genes: HEXIM1, NR3C1

## cancerendothelial
Genes: ERVW-1, TNF

## factorcoactivator
Genes: AKT1, AKT2, TNF

## leftya
Genes: LEFTY1, LEFTY2, MMP9

## leukemiamyelodysplatic
Genes: BLM, RMI1, TOP3A

## ivsi5
Genes: HBB, HBD

## macrophagetumor
Genes: EGF, VCAM1

## membranetype1matrix
Genes: MMP14, MMP2

## metabolisminsulin
Genes: GCG, SERPINF1

## tumornecrosis
Genes: HIF1A, TLR9, TNFSF10, TRAF6

## ivs12ag
Genes: SLC26A4, SRD5A2, UPB1

## factor1alphastimulated
Genes: BCAR1, NCK1, PTK2

## resistancetype
Genes: CCL2, PHB1

## tip60h2ax
Genes: H2AX, KAT5

## templated
Genes: APP, MAPT

## hook
Genes: AGO1, AGO2, DLG1, MRE11, RAD50

## macrophagetcralphabeta
Genes: TRA, TRB

## replicationfork
The Y-shaped region of a replicating DNA molecule, resulting from the separation of the DNA strands and in which the synthesis of new strands takes place. Also includes associated protein complexes. (Gene Ontology, GO_0005657)
Genes: BLM, CHEK1, EME1, H2AX, MUS81

## peanut
Genes: CD14, FLG, FOXP3, HLA-DQB1, IL10, IL9

## transcriptionalregulating
Genes: MDM2, TFAP4

## shockresponsive
Genes: BAG3, HSF1

